Phenotype: abnormal snRNA 3'-end processing
Species: Schizosaccharomyces pombe
Database: PomBase single-locus phenotype annotations
Description: A cellular process phenotype observed in the vegetative growth phase of the life cycle in which formation of the mature 3' end of an snRNA molecule is abnormal.
Identifier: FYPO:0003596
Synonyms: abnormal snRNA 3'-end processing during vegetative growth
Parent terms: is a abnormal RNA 3'-end processing {xref="PomBase:vw"}
Child terms with annotated genes: abolished snRNA 3'-end processing (1); decreased snRNA 3'-end processing (1)

Genes whose perturbation gives this phenotype (1):
- mpn1 (3'-5'-RNA exonuclease Mpn1): mpn1delta (deletion, Other) PMID:26213367; mpn1delta (deletion, gel electrophoresis) PMID:23022480; mpn1-MUT (amino_acid_mutation, Overexpression, gel electrophoresis) PMID:23022480

Further genes annotated to more specific terms (1):
snu2
